serum
Homo sapiens, TISSUES (Jensen lab), knowledge channel; confidence from 1 to 5

1: The watery portion of an animal fluid remaining after coagulation: a (1): blood serum (2): antiserum b: whey c: a normal or pathological serous fluid (as in a blister). 2: The watery part of a plant fluid.

Identifier: BTO:0001239
Parent terms: part of hematopoietic system
Aspect: BrendaTissueOBO

Genes annotated directly: confidence 4, UniProtKB-RC (20):
AGT, APOA1, APOA2, ATRN, BDNF, C3, CLU, GPLD1, HGFAC, HP, IGFBP6, ITIH1, ITIH2, LGALS3BP, PAPPA, PGLYRP2, PLAUR, POLR1G, PRG2, PRTN3
